Organism: Xenopus laevis
Source: Alliance of Genome Resources disease annotations
Evidence codes: IEA electronic annotation

Associated genes (1):
- kdelr2.L (KDEL endoplasmic reticulum protein retention receptor 2 L homeolog): implicated via orthology, IEA based on KDELR2 (Hsa)

Disease: osteogenesis imperfecta type 21
An osteogenesis imperfecta characterized by multiple fractures that often occur after minor trauma, disproportionate short stature, and scoliosis that has material basis in homozygous or compound heterozygous mutation in KDELR2 on chromosome 7p22.1.
Identifier: DOID:0112201
Synonyms: OI21; osteogenesis imperfecta type XXI
Parent terms: is a autosomal recessive disease; is a osteogenesis imperfecta
